# tRNA-guanine transglycosylase complex

Organism: Rattus norvegicus
Source: Gene Ontology annotations
Aspect: cellular component
Evidence codes: IEA electronic annotation; ISO sequence orthology

A protein complex that catalyzes the base-exchange of a guanine residue with queuine at the wobble position of the anticodon of tRNAs. The eukaryotic tRNA-guanine transglycosylase exists as a heterodimer of a catalytic subunit (QTRT1 in humans) and an accessory subunit (QTRT2 in humans), whereas the bacterial enzyme is homodimeric.

Genes annotated directly (2):
- Qtrt1 (queuine tRNA-ribosyltransferase catalytic subunit 1): part of, ISO
- Qtrt2 (queuine tRNA-ribosyltransferase accessory subunit 2): part of, IEA; ISO

Identifier: GO:0120507
Synonyms: queuine tRNA-ribosyltransferase complex; TGT
Parent terms: is a transferase complex
